Organism: Homo sapiens
Source: miEAA, HMDD precursor

microRNAs (53):
hsa-let-7i, hsa-mir-382, hsa-mir-1234, hsa-mir-200a, hsa-mir-155, hsa-mir-378a, hsa-mir-188, hsa-mir-15b, hsa-mir-126, hsa-mir-2861, hsa-mir-34c, hsa-mir-1915, hsa-mir-4490, hsa-mir-30d, hsa-mir-146a, hsa-mir-377, hsa-mir-200c, hsa-mir-874, hsa-mir-192, hsa-mir-29a, hsa-mir-150, hsa-mir-23c, hsa-mir-4270, hsa-mir-130b, hsa-mir-29c,
hsa-mir-21, hsa-mir-27b, hsa-mir-27a, hsa-mir-6068, hsa-mir-6133, hsa-mir-29b-2, hsa-mir-25, hsa-mir-4739, hsa-mir-1207, hsa-mir-4778, hsa-mir-638, hsa-mir-371b, hsa-mir-6126, hsa-mir-214, hsa-mir-370, hsa-mir-451a, hsa-mir-30e, hsa-mir-342, hsa-mir-10a, hsa-mir-134, hsa-mir-200b, hsa-mir-34a, hsa-mir-423, hsa-mir-1227, hsa-mir-572,
hsa-mir-23b, hsa-mir-455, hsa-mir-29b-1

microRNA set: Diabetic Nephropathy
